Organism: Homo sapiens
Source: DGIdb

Targets (17):
- APEX1 (apurinic/apyrimidinic endodeoxyribonuclease 1): DTC
- BAZ2B (bromodomain adjacent to zinc finger domain 2B): DTC
- BLM (BLM RecQ like helicase): DTC
- CBX1 (chromobox 1): DTC
- EHMT2 (euchromatic histone lysine methyltransferase 2): DTC
- FEN1 (flap structure-specific endonuclease 1): DTC
- KDM4A (lysine demethylase 4A): DTC
- KDM4E (lysine demethylase 4E): DTC
- L3MBTL1 (L3MBTL histone methyl-lysine binding protein 1): DTC
- MAPT (microtubule associated protein tau): DTC
- PLK1 (polo like kinase 1): DTC
- POLB (DNA polymerase beta): DTC
- POLK (DNA polymerase kappa): DTC
- RECQL (RecQ like helicase): DTC
- THRB (thyroid hormone receptor beta): DTC
- TRHR (thyrotropin releasing hormone receptor): DTC
- TSG101 (tumor susceptibility 101): DTC

Compound: NSC-9037
